pattern specification involved in metanephros development
Macaca mulatta, Gene Ontology annotations

Any developmental process that results in the creation of defined areas or spaces within the metanephros to which cells respond and eventually are instructed to differentiate.

Identifier: GO:0072268
Synonyms: metanephros pattern specification
Parent terms: is a pattern specification process; part of metanephros development
Child terms with annotated genes: metanephric capsule specification (1); proximal/distal pattern formation involved in metanephric nephron development (2)
Aspect: biological process
Evidence codes: IEA electronic annotation

Genes annotated directly (2):
- FOXD1 (forkhead box D1): involved in, IEA
- OSR1 (odd-skipped related transcription factor 1): involved in, IEA

Further genes annotated to more specific terms (2):
- IRX2 (iroquois homeobox 2)
- IRX1 (iroquois homeobox 1)
